Organism: Caenorhabditis elegans
Source: WormBase phenotype annotations

Genes whose perturbation gives this phenotype (3):
- daf-11 (Receptor-type guanylate cyclase daf-11;guanylate cyclase): (allele) WBPaper00033456
- gcy-22 (Receptor-type guanylate cyclase gcy-22): (allele) WBPaper00033467
- gcy-6 (Receptor-type guanylate cyclase gcy-6): (allele) WBPaper00033467

Phenotype: second messenger mediated signaling variant
Any variation in a series of molecular signals that help relay a receptor mediated signal within the cell, compared to control. Second messengers often comprise of ions (eg: Ca2+) or small molecules (cGMP, cAMP etc) that are formed or released into the cytosol.
Identifier: WBPhenotype:0001841
Parent terms: is a metabolic pathway variant
